Nyctimene albiventris: curated Gene Ontology annotations
Source: UniProt-GOA
Evidence codes: ISS sequence or structural similarity

mitochondrial inner membrane (cellular component, GO:0005743)
- MT-ND2 (NADH-ubiquinone oxidoreductase chain 2): located in, ISS

NADH dehydrogenase (ubiquinone) activity (molecular function, GO:0008137)
- MT-ND2: enables, ISS

mitochondrial electron transport, NADH to ubiquinone (biological process, GO:0006120)
- MT-ND2: involved in, ISS

mitochondrial respiratory chain complex I assembly (biological process, GO:0032981)
- MT-ND2: involved in, ISS
